Organism: Schizosaccharomyces pombe
Source: PomBase single-locus phenotype annotations (part 2 of 2)

Genes whose perturbation gives this phenotype, continued:
- pdi5: pdi5delta (deletion, cell growth assay) PMID:37787768
- pdk1: pdk1delta (deletion, cell growth assay) PMID:37787768
- pdr16: pdr16delta (deletion, cell growth assay) PMID:37787768
- pef1: pef1delta (deletion, cell growth assay) PMID:37787768
- pek1: pek1delta (deletion, cell growth assay) PMID:37787768
- pep3: pep3delta (deletion, cell growth assay) PMID:37787768
- pet117: pet117delta (deletion, cell growth assay) PMID:37787768
- pfd3: pfd3delta (deletion, cell growth assay) PMID:37787768
- pfd4 (prefoldin subunit 4): pfd4delta (deletion, cell growth assay) PMID:37787768
- pfd5: pfd5delta (deletion, cell growth assay) PMID:37787768
- pfd6: pfd6delta (deletion, cell growth assay) PMID:37787768
- pfl8: pfl8delta (deletion, cell growth assay) PMID:37787768
- pgl1: pgl1delta (deletion, cell growth assay) PMID:37787768; pgl1delta (deletion, cell growth assay) PMID:25651869
- pha2: pha2delta (deletion, cell growth assay) PMID:37787768
- pho2: pho2delta (deletion, cell growth assay) PMID:37787768
- pht1: pht1delta (deletion, cell growth assay) PMID:37787768
- pik3: pik3delta (deletion, cell growth assay) PMID:37787768
- pka1: pka1delta (deletion, cell growth assay) PMID:37787768
- plb3: plb3delta (deletion, cell growth assay) PMID:37787768
- pmd1: pmd1delta (deletion, cell growth assay) PMID:37787768
- pmk1: pmk1delta (deletion, cell growth assay) PMID:37787768
- pmt3: pmt3delta (deletion, cell growth assay) PMID:37787768
- png1: png1delta (deletion, cell growth assay) PMID:37787768
- pnk1 (DNA kinase/phosphatase Pnk1): pnk1delta (deletion, cell growth assay) PMID:37787768
- pof12: pof12delta (deletion, cell growth assay) PMID:37787768
- pof3: pof3delta (deletion, cell growth assay) PMID:37787768
- pof4: pof4delta (deletion, cell growth assay) PMID:37787768
- pom1: pom1delta (deletion, cell growth assay) PMID:37787768
- pop2 (F-box/WD repeat protein Pop2): pop2delta (deletion, cell growth assay) PMID:37787768
- pos5: pos5delta (deletion, cell growth assay) PMID:37787768
- ppk6: ppk6delta (deletion, cell growth assay) PMID:37787768
- ppr1: ppr1delta (deletion, cell growth assay) PMID:37787768
- ppr3 (PPR repeat-containing protein Ppr3): ppr3delta (deletion, cell growth assay) PMID:37787768
- ppr7: ppr7delta (deletion, cell growth assay) PMID:37787768
- ppr8: ppr8delta (deletion, cell growth assay) PMID:37787768
- prf1: prf1delta (deletion, cell growth assay) PMID:37787768
- pro1: pro1delta (deletion, cell growth assay) PMID:37787768
- pro2: pro2delta (deletion, cell growth assay) PMID:37787768
- prp17: prp17delta (deletion, cell growth assay) PMID:37787768
- prz1: prz1delta (deletion, cell growth assay) PMID:37787768
- psg1: psg1delta (deletion, cell growth assay) PMID:37787768
- ptc4 (mitochondrial serine/threonine protein phosphatase PP2C catalytic subunit Ptc4): ptc4delta (deletion, cell growth assay) PMID:37787768
- pub1: pub1delta (deletion, cell growth assay) PMID:37787768
- puf4: puf4delta (deletion, cell growth assay) PMID:37787768
- pxa1: pxa1delta (deletion, cell growth assay) PMID:37787768
- pxr1: pxr1delta (deletion, cell growth assay) PMID:37787768
- qcr2: qcr2delta (deletion, cell growth assay) PMID:37787768
- qcr8: qcr8delta (deletion, cell growth assay) PMID:37787768
- rad24 (14-3-3 protein Rad24): rad24delta (deletion, cell growth assay) PMID:37787768
- rad25: rad25delta (deletion, cell growth assay) PMID:37787768
- rad31: rad31delta (deletion, cell growth assay) PMID:37787768
- rad50 (DNA repair protein Rad50): rad50delta (deletion, cell growth assay) PMID:37787768
- rad51: rad51delta (deletion, cell growth assay) PMID:37787768
- rav1 (RAVE complex subunit Rav1): rav1delta (deletion, cell growth assay) PMID:37787768
- rbd2: rbd2delta (deletion, cell growth assay) PMID:37787768
- rcd1: rcd1delta (deletion, cell growth assay) PMID:37787768
- rcf2: rcf2delta (deletion, cell growth assay) PMID:37787768
- reb1: reb1delta (deletion, cell viability assay) PMID:34984977
- red1: red1delta (deletion, cell growth assay) PMID:37787768
- rga4: rga4delta (deletion, cell growth assay) PMID:37787768
- rga6: rga6delta (deletion, cell growth assay) PMID:37787768
- rga7 (Rho-type GTPase-activating protein Rga7): rga7delta (deletion, cell growth assay) PMID:37787768
- rhn1 (RNA polymerase II transcription termination factor): rhn1delta (deletion, cell growth assay) PMID:37787768
- rho2: rho2delta (deletion, cell growth assay) PMID:37787768
- rhp23 (UV excision repair protein rhp23): rhp23delta (deletion, cell growth assay) PMID:37787768
- rik1 (CLRC ubiquitin ligase complex WD repeat protein Rik1): rik1delta (deletion, cell growth assay) PMID:37787768
- rmt1: rmt1delta (deletion, cell growth assay) PMID:37787768
- rmt3: rmt3delta (deletion, cell growth assay) PMID:37787768
- rod1: rod1delta (deletion, cell growth assay) PMID:37787768
- rok1: rok1delta (deletion, cell growth assay) PMID:37787768
- rox3: rox3delta (deletion, cell growth assay) PMID:37787768
- rpa34: rpa34delta (deletion, cell growth assay) PMID:37787768
- rpl1101: rpl1101delta (deletion, cell growth assay) PMID:37787768
- rpl1102: rpl1102delta (deletion, cell growth assay) PMID:37787768
- rpl1201: rpl1201delta (deletion, cell growth assay) PMID:37787768
- rpl15: rpl15delta (deletion, cell growth assay) PMID:37787768
- rpl1702: rpl1702delta (deletion, cell growth assay) PMID:37787768
- rpl1902 (60S ribosomal protein L19): rpl1902delta (deletion, cell growth assay) PMID:37787768
- rpl2102: rpl2102delta (deletion, cell growth assay) PMID:37787768
- rpl2301: rpl2301delta (deletion, cell growth assay) PMID:37787768
- rpl2702: rpl2702delta (deletion, cell growth assay) PMID:37787768
- rpl2801: rpl2801delta (deletion, cell growth assay) PMID:37787768
- rpl2802: rpl2802delta (deletion, cell growth assay) PMID:37787768
- rpl3202: rpl3202delta (deletion, cell growth assay) PMID:37787768
- rpl3601: rpl3601delta (deletion, cell growth assay) PMID:37787768
- rpl3602: rpl3602delta (deletion, cell growth assay) PMID:37787768
- rpl3703: rpl3703delta (deletion, cell growth assay) PMID:37787768
- rpl4302: rpl4302delta (deletion, cell growth assay) PMID:37787768
- rpl501 (60S ribosomal protein uL18): rpl501delta (deletion, cell growth assay) PMID:37787768
- rpm1: rpm1delta (deletion, cell growth assay) PMID:37787768
- rpm2 (ATP-dependent RNA helicase Rpm2): rpm2delta (deletion, cell growth assay) PMID:37787768
- rpp102: rpp102delta (deletion, cell growth assay) PMID:37787768
- rpp202: rpp202delta (deletion, cell growth assay) PMID:37787768
- rps001: rps001delta (deletion, cell growth assay) PMID:37787768
- rps101: rps101delta (deletion, cell growth assay) PMID:37787768
- rps1101: rps1101delta (deletion, cell growth assay) PMID:37787768
- rps1102: rps1102delta (deletion, cell growth assay) PMID:37787768
- rps1201: rps1201delta (deletion, cell growth assay) PMID:37787768
- rps1401: rps1401delta (deletion, cell growth assay) PMID:37787768
- rps1402: rps1402delta (deletion, cell growth assay) PMID:37787768
- rps1501: rps1501delta (deletion, cell growth assay) PMID:37787768
- rps1602: rps1602delta (deletion, cell growth assay) PMID:37787768
- rps1701: rps1701delta (deletion, cell growth assay) PMID:37787768
- rps1902 (40S ribosomal protein eS19): rps1902delta (deletion, cell growth assay) PMID:37787768
- rps2201 (40S ribosomal protein uS8): rps2201delta (deletion, cell growth assay) PMID:37787768
- rps23 (40S ribosomal protein uS12): rps23delta (deletion, cell growth assay) PMID:37787768
- rps2401: rps2401delta (deletion, cell growth assay) PMID:37787768
- rps2402 (40S ribosomal protein eS24): rps2402delta (deletion, cell viability assay) PMID:34984977
- rps2601: rps2601delta (deletion, cell growth assay) PMID:37787768
- rps2802: rps2802delta (deletion, cell growth assay) PMID:37787768
- rps3001 (40S ribosomal protein eS30): rps3001delta (deletion, cell growth assay) PMID:37787768
- rps401: rps401delta (deletion, cell growth assay) PMID:37787768
- rps402: rps402delta (deletion, cell growth assay) PMID:37787768
- rps403: rps403delta (deletion, cell growth assay) PMID:37787768
- rps602: rps602delta (deletion, cell growth assay) PMID:37787768
- rqh1: rqh1delta (deletion, cell growth assay) PMID:37787768
- rsa1: rsa1delta (deletion, cell growth assay) PMID:37787768
- rsa3: rsa3delta (deletion, cell growth assay) PMID:37787768
- rsc1: rsc1delta (deletion, cell growth assay) PMID:37787768
- rsc4: rsc4delta (deletion, cell growth assay) PMID:37787768
- rsv1: rsv1delta (deletion, cell growth assay) PMID:37787768
- rsv2: rsv2delta (deletion, cell growth assay) PMID:37787768
- saf5: saf5delta (deletion, cell growth assay) PMID:37787768
- sal3: sal3delta (deletion, cell growth assay) PMID:37787768
- sbh1: sbh1delta (deletion, cell growth assay) PMID:37787768
- sck2: sck2delta (deletion, cell growth assay) PMID:37787768
- sco1: sco1delta (deletion, cell growth assay) PMID:37787768
- sde2: sde2delta (deletion, cell growth assay) PMID:37787768
- sdg1: sdg1delta (deletion, cell growth assay) PMID:37787768
- sec28 (coatomer epsilon subunit protein): sec28delta (deletion, cell growth assay) PMID:37787768
- sec63: sec63delta (deletion, cell growth assay) PMID:37787768
- sec65: sec65delta (deletion, cell growth assay) PMID:37787768
- sec67: sec67delta (deletion, cell growth assay) PMID:37787768
- sen1: sen1delta (deletion, cell growth assay) PMID:37787768
- sep1: sep1delta (deletion, cell growth assay) PMID:37787768
- sgf11: sgf11delta (deletion, cell growth assay) PMID:37787768
- sgf29: sgf29delta (deletion, cell growth assay) PMID:37787768
- sgp1: sgp1delta (deletion, cell growth assay) PMID:37787768
- shm1: shm1delta (deletion, cell growth assay) PMID:37787768
- sir1: sir1delta (deletion, cell growth assay) PMID:37787768
- ski2: ski2delta (deletion, cell growth assay) PMID:37787768
- ski3: ski3delta (deletion, cell growth assay) PMID:37787768
- smd3: smd3delta (deletion, cell growth assay) PMID:37787768
- smp4: smp4delta (deletion, cell growth assay) PMID:37787768
- snf5: snf5delta (deletion, cell growth assay) PMID:37787768
- sno1: sno1delta (deletion, cell growth assay) PMID:37787768
- snx12: snx12delta (deletion, cell growth assay) PMID:37787768
- snz1 (pyridoxal 5'-phosphate synthase (glutamine hydrolyzing)): snz1delta (deletion, cell growth assay) PMID:37787768
- sod2: sod2delta (deletion, cell growth assay) PMID:37787768
- spc1: spc1delta (deletion, cell growth assay) PMID:37787768
- spf1: spf1delta (deletion, cell growth assay) PMID:37787768
- spn2 (septin spn2): spn2delta (deletion, cell growth assay) PMID:37787768
- spn5 (meiotic septin Spn5): spn5delta (deletion, cell growth assay) PMID:37787768
- SPOM_SPAC13C5.05C: SPAC13C5.05cdelta (deletion, cell growth assay) PMID:37787768
- SPOM_SPAC17H9.06C: SPAC17H9.06cdelta (deletion, cell growth assay) PMID:37787768
- SPOM_SPAC186.07C (hydroxyacid dehydrogenase): SPAC186.07cdelta (deletion, cell growth assay) PMID:37787768
- SPOM_SPAC1B3.08: SPAC1B3.08delta (deletion, cell growth assay) PMID:37787768
- SPOM_SPAC1F12.10C: SPAC1F12.10cdelta (deletion, cell growth assay) PMID:37787768
- SPOM_SPAC1F5.03C: SPAC1F5.03cdelta (deletion, cell growth assay) PMID:37787768
- SPOM_SPAC227.17C: rea1delta (deletion, cell growth assay) PMID:37787768
- SPOM_SPAC26H5.07C: SPAC26H5.07cdelta (deletion, cell growth assay) PMID:37787768
- SPOM_SPAC27E2.11C: SPAC27E2.11cdelta (deletion, cell growth assay) PMID:37787768
- SPOM_SPAC3H8.08C: SPAC3H8.08cdelta (deletion, cell growth assay) PMID:37787768
- SPOM_SPAC4C5.03: SPAC4C5.03delta (deletion, cell growth assay) PMID:37787768
- SPOM_SPAC4G8.04: SPAC4G8.04delta (deletion, cell growth assay) PMID:37787768
- SPOM_SPAC4H3.03C: SPAC4H3.03cdelta (deletion, cell growth assay) PMID:37787768
- SPOM_SPAC607.02C: SPAC607.02cdelta (deletion, cell growth assay) PMID:37787768
- SPOM_SPAC683.02C: SPAC683.02cdelta (deletion, cell growth assay) PMID:37787768
- SPOM_SPAC694.02: SPAC694.02delta (deletion, cell growth assay) PMID:37787768
- SPOM_SPAC824.09C: age1delta (deletion, cell growth assay) PMID:37787768
- SPOM_SPAC9.02C: SPAC9.02cdelta (deletion, cell growth assay) PMID:37787768
- SPOM_SPAP8A3.07C: aro3delta (deletion, cell growth assay) PMID:37787768
- SPOM_SPBC12D12.05C: SPBC12D12.05cdelta (deletion, cell growth assay) PMID:37787768
- SPOM_SPBC16G5.06: SPBC16G5.06delta (deletion, cell growth assay) PMID:37787768
- SPOM_SPBC1778.09 (GTPase-activating protein): SPBC1778.09delta (deletion, cell growth assay) PMID:37787768
- SPOM_SPBC17A3.05C (J domain-containing protein): SPBC17A3.05cdelta (deletion, cell growth assay) PMID:37787768
- SPOM_SPBC1861.05: SPBC1861.05delta (deletion, cell growth assay) PMID:37787768
- SPOM_SPBC18E5.10: SPBC18E5.10delta (deletion, cell growth assay) PMID:37787768
- SPOM_SPBC18E5.14C: SPBC18E5.14cdelta (deletion, cell growth assay) PMID:37787768
- SPOM_SPBC1A4.04: SPBC1A4.04delta (deletion, cell growth assay) PMID:37787768
- SPOM_SPBC23G7.13C: SPBC23G7.13cdelta (deletion, cell growth assay) PMID:37787768
- SPOM_SPBC2A9.14: SPBC2A9.14delta (deletion, cell growth assay) PMID:37787768
- SPOM_SPBC365.16: SPBC365.16delta (deletion, cell growth assay) PMID:37787768
- SPOM_SPBC3H7.05C: acn1delta (deletion, cell growth assay) PMID:37787768
- SPOM_SPBC4.02C: SPBC4.02cdelta (deletion, cell growth assay) PMID:37787768
- SPOM_SPBC530.11C: SPBC530.11cdelta (deletion, cell growth assay) PMID:37787768
- SPOM_SPBC713.07C: SPBC713.07cdelta (deletion, cell growth assay) PMID:37787768
- SPOM_SPBC8D2.16C: SPBC8D2.16cdelta (deletion, cell growth assay) PMID:37787768
- SPOM_SPBPB10D8.02C: SPBPB10D8.02cdelta (deletion, cell growth assay) PMID:37787768
- SPOM_SPBPB21E7.05: SPBPB21E7.05delta (deletion, cell growth assay) PMID:37787768
- SPOM_SPCC126.12: SPCC126.12delta (deletion, cell growth assay) PMID:37787768
- SPOM_SPCC594.04C: SPCC594.04cdelta (deletion, cell growth assay) PMID:37787768
- SPOM_SPCC825.01: SPCC825.01delta (deletion, cell growth assay) PMID:37787768
- SPOM_SPNCRNA.1624: SPNCRNA.1624(15-1422) (partial_nucleotide_deletion, Overexpression, cell growth assay) PMID:34984977
- SPOM_SPNCRNA.352: SPNCRNA.352+ (wild_type, Overexpression, cell growth assay) PMID:34984977
- SPOM_SPNCRNA.383: SPNCRNA.383delta (deletion, cell viability assay) PMID:34984977
- spt6: spt6delta (deletion, cell growth assay) PMID:37787768
- srb11: srb11delta (deletion, cell growth assay) PMID:37787768
- sre2: sre2delta (deletion, cell growth assay) PMID:37787768
- srk1: srk1delta (deletion, cell growth assay) PMID:37787768
- sro7: sro7delta (deletion, cell growth assay) PMID:37787768
- srp1: srp1delta (deletion, cell growth assay) PMID:37787768
- srp40 (nucleocytoplasmic transport chaperone Srp40): srp40delta (deletion, cell growth assay) PMID:37787768
- srs2: srs2delta (deletion, cell growth assay) PMID:37787768
- ssn6: ssn6delta (deletion, cell growth assay) PMID:37787768
- ssu72: ssu72delta (deletion, cell growth assay) PMID:37787768
- stc1: stc1delta (deletion, cell growth assay) PMID:37787768
- ste24: ste24delta (deletion, cell growth assay) PMID:37787768
- sti1: sti1delta (deletion, cell growth assay) PMID:37787768
- sua1 (sulfate adenylyltransferase): sua1delta (deletion, cell growth assay) PMID:37787768
- sur2: sur2delta (deletion, cell growth assay) PMID:37787768
- sus1 (SAGA complex deubiquitinating submodule subunit, TREX complex subunit Sus1): sus1delta (deletion, cell growth assay) PMID:37787768
- svf1: svf1delta (deletion, cell growth assay) PMID:37787768
- syt22: syt22delta (deletion, cell growth assay) PMID:37787768
- tal1: tal1delta (deletion, cell growth assay) PMID:37787768
- tam6: dmo2delta (deletion, cell growth assay) PMID:37787768
- tan1: tan1delta (deletion, cell growth assay) PMID:37787768
- tco89: tco89delta (deletion, cell growth assay) PMID:37787768
- tdh1: tdh1delta (deletion, cell growth assay) PMID:37787768
- tea4: tea4delta (deletion, cell growth assay) PMID:37787768
- tef101: tef101delta (deletion, cell growth assay) PMID:37787768
- tef103: tef103delta (deletion, cell growth assay) PMID:37787768
- thi1: thi1delta (deletion, cell growth assay) PMID:37787768
- thi201: thi201delta (deletion, cell growth assay) PMID:37787768
- thi4: thi4delta (deletion, cell growth assay) PMID:37787768
- tho5: tho5delta (deletion, cell growth assay) PMID:37787768
- tip1: tip1delta (deletion, cell growth assay) PMID:37787768
- tip41 (TIP41 type 2a phosphatase regulator Tip41): tip41delta (deletion, cell growth assay) PMID:37787768
- tlg2 (SNARE protein Tlg2): tlg2delta (deletion, cell growth assay) PMID:37787768
- tma20: tma20delta (deletion, cell growth assay) PMID:37787768
- tma22: tma22delta (deletion, cell growth assay) PMID:37787768
- toe1: toe1delta (deletion, cell growth assay) PMID:37787768
- toe3 (transcription factor): toe3delta (deletion, cell growth assay) PMID:37787768
- tor2: tor2-E2221K (amino_acid_mutation, Not assayed or wild type, cell growth assay) PMID:23934889; tor2-L2048S (amino_acid_mutation, Not assayed or wild type, cell growth assay) PMID:25651869; tor2-L2048S (amino_acid_mutation, Not assayed or wild type, cell growth assay) PMID:23934889
- tpp1: tpp1delta (deletion, cell growth assay) PMID:37787768
- tps1: tps1delta (deletion, cell growth assay) PMID:37787768
- tra1: tra1delta (deletion, cell growth assay) PMID:37787768
- trm61: trm61delta (deletion, cell growth assay) PMID:37787768
- trm734 (protein Trm734): trm734delta (deletion, cell growth assay) PMID:37787768
- trm9: trm9delta (deletion, cell growth assay) PMID:37787768
- trp1322: trp1322delta (deletion, cell growth assay) PMID:37787768
- tsr401: tsr401delta (deletion, cell growth assay) PMID:37787768
- tup11: tup11delta (deletion, cell growth assay) PMID:37787768
- txl1: txl1delta (deletion, cell growth assay) PMID:37787768
- uba42: uba42delta (deletion, cell growth assay) PMID:37787768
- ubc12: ubc12delta (deletion, cell growth assay) PMID:37787768
- ubc6: ubc6delta (deletion, cell growth assay) PMID:37787768
- ubp14: ubp14delta (deletion, cell growth assay) PMID:37787768
- ubp16: ubp16delta (deletion, cell growth assay) PMID:37787768
- ubp2: ubp2delta (deletion, cell growth assay) PMID:37787768
- ubp3: ubp3delta (deletion, cell growth assay) PMID:37787768
- ubp8 (SAGA complex ubiquitin Ubp8): ubp8delta (deletion, cell growth assay) PMID:37787768
- ubr1: ubr1delta (deletion, cell growth assay) PMID:37787768
- uge1 (UDP-glucose 4-epimerase Uge1): uge1delta (deletion, cell growth assay) PMID:37787768
- ura1: ura1delta (deletion, cell growth assay) PMID:37787768
- ura2: ura2delta (deletion, cell growth assay) PMID:37787768
- ura5: ura5delta (deletion, cell growth assay) PMID:37787768
- urg1: urg1delta (deletion, cell growth assay) PMID:37787768
- urg2: urg2delta (deletion, cell growth assay) PMID:37787768
- urg3: urg3delta (deletion, cell growth assay) PMID:37787768
- uri1: uri1delta (deletion, cell growth assay) PMID:37787768
- utp16: utp16delta (deletion, cell growth assay) PMID:37787768
- vas2 (AP-1 complex subunit sigma): vas2delta (deletion, cell growth assay) PMID:37787768
- vps24 (ESCRT-III subunit protein VPS24): vps24delta (deletion, cell growth assay) PMID:37787768
- vps35: vps35delta (deletion, cell growth assay) PMID:37787768
- vps41 (HOPS complex subunit Vps41): vps41delta (deletion, cell growth assay) PMID:37787768
- vps66: vps66delta (deletion, cell growth assay) PMID:37787768
- vps71: vps71delta (deletion, cell growth assay) PMID:37787768
- vtc4: vtc4delta (deletion, cell growth assay) PMID:37787768
- wdr44: wdr44delta (deletion, cell growth assay) PMID:37787768
- wdr7: wdr7delta (deletion, cell growth assay) PMID:37787768
- win1: win1delta (deletion, cell growth assay) PMID:37787768
- wis1: wis1delta (deletion, cell growth assay) PMID:37787768
- wsc1: wsc1delta (deletion, cell growth assay) PMID:37787768
- wsp1: wsp1delta (deletion, cell growth assay) PMID:37787768
- yar1: yar1delta (deletion, cell growth assay) PMID:37787768
- yox1: yox1delta (deletion, cell growth assay) PMID:37787768
- ypa1: ypa1delta (deletion, cell growth assay) PMID:37787768
- ysp2: ysp2delta (deletion, cell growth assay) PMID:37787768
- zip1: zip1delta (deletion, cell growth assay) PMID:37787768
- zrg17: zrg17delta (deletion, cell growth assay) PMID:37787768

Phenotype: sensitive to torin1
A phenotype observed in the vegetative growth phase of the life cycle in which cells show increased sensitivity to torin1. Cells stop growing (and may die) at a concentration of torin1 that allows wild type cells to grow.
Identifier: FYPO:0002701
Synonyms: hypersensitive to torin1; sensitive to torin 1; sensitive to torin1 during vegetative growth
Parent terms: is a increased sensitivity to chemical during vegetative growth
